Organism: Rattus norvegicus
Source: Gene Ontology annotations
Aspect: biological process
Evidence codes: ISO sequence orthology; ISS sequence or structural similarity

Genes annotated directly (2):
- Nr5a2 (nuclear receptor subfamily 5, group A, member 2): involved in, ISS; ISO
- Lilrb4 (leukocyte immunoglobulin like receptor B4): involved in, ISO

Genes annotated directly: acts upstream of or within, ISO (4):
Cblb, Cd3e, Foxp3, Itch

GO term: positive regulation of T cell anergy
Any process that activates or increases the frequency, rate, or extent of T cell anergy.
Identifier: GO:0002669
Synonyms: positive regulation of T lymphocyte anergy; positive regulation of T-cell anergy; positive regulation of T-lymphocyte anergy; up regulation of T cell anergy; up-regulation of T cell anergy; upregulation of T cell anergy
Parent terms: is a positive regulation of T cell tolerance induction; is a regulation of T cell anergy; is a positive regulation of lymphocyte anergy
Regulates: positively regulates T cell anergy
